Organism: Nakaseomyces glabratus CBS 138
Source: Gene Ontology annotations
Aspect: biological process
Evidence codes: IEA electronic annotation

Genes annotated directly (1):
- CAGL0B01331g: acts upstream of or within, IEA

Further genes annotated to more specific terms (8):
CAGL0M02079g, CAGL0K12452g, CAGL0F07337g, CAGL0K06369g, CAGL0L06578g, CAGL0A00605g, PHO81, PHO4

GO term: positive regulation of catalytic activity
Any process that activates or increases the activity of an enzyme.
Identifier: GO:0043085
Synonyms: positive regulation of enzyme activity; up regulation of enzyme activity; up-regulation of enzyme activity; upregulation of enzyme activity
Parent terms: is a positive regulation of molecular function; is a regulation of catalytic activity
Child terms with annotated genes: positive regulation of kinase activity (1); positive regulation of hydrolase activity (4); positive regulation of ubiquitin-protein transferase activity (3)
